Organism: Homo sapiens
Source: MSigDB 2026.2.Hs, GO biological process

Members (22):
- ALG12 (ALG12 alpha-1,6-mannosyltransferase)
- ALG14 (ALG14 UDP-N-acetylglucosaminyltransferase subunit)
- ALG9 (ALG9 alpha-1,2-mannosyltransferase)
- RFT1 (RFT1 glycolipid translocator homolog)
- DPM3 (dolichyl-phosphate mannosyltransferase subunit 3, regulatory)
- ALG2 (ALG2 alpha-1,3/1,6-mannosyltransferase)
- DPAGT1 (dolichyl-phosphate N-acetylglucosaminephosphotransferase 1)
- DPM1 (dolichyl-phosphate mannosyltransferase subunit 1, catalytic)
- ALG10 (ALG10 alpha-1,2-glucosyltransferase)
- ALG10B (ALG10 alpha-1,2-glucosyltransferase B)
- NUS1 (NUS1 dehydrodolichyl diphosphate synthase subunit)
- ALG3 (ALG3 alpha-1,3- mannosyltransferase)
- ALG13 (ALG13 UDP-N-acetylglucosaminyltransferase subunit)
- ALG8 (ALG8 alpha-1,3-glucosyltransferase)
- MPDU1 (mannose-P-dolichol utilization defect 1)
- DHDDS (dehydrodolichyl diphosphate synthase subunit)
- SRD5A3 (steroid 5 alpha-reductase 3)
- ALG5 (ALG5 dolichyl-phosphate beta-glucosyltransferase)
- ALG1 (ALG1 chitobiosyldiphosphodolichol beta-mannosyltransferase)
- ALG6 (ALG6 alpha-1,3-glucosyltransferase)
- DPM2 (dolichyl-phosphate mannosyltransferase subunit 2, regulatory)
- ALG11 (ALG11 alpha-1,2-mannosyltransferase)

Gene list: GOBP_DOLICHOL_LINKED_OLIGOSACCHARIDE_BIOSYNTHETIC_PROCESS
dolichol-linked oligosaccharide biosynthetic process
Exact source: GO:0006488
